# positive regulation of type B pancreatic cell development (GO:2000078)

Organism: Mus musculus
Source: miEAA, GO Annotations indirect mature

microRNAs (19):
- mmu-miR-1187
- mmu-miR-1198-5p
- mmu-miR-129-5p
- mmu-miR-297a-5p
- mmu-miR-297b-5p
- mmu-miR-297c-5p
- mmu-miR-425-5p
- mmu-miR-466a-5p
- mmu-miR-466d-5p
- mmu-miR-466e-5p
- mmu-miR-466f
- mmu-miR-466i-5p
- mmu-miR-466k
- mmu-miR-466l-5p
- mmu-miR-466p-5p
- mmu-miR-5101
- mmu-miR-511-3p
- mmu-miR-669b-5p
- mmu-miR-694
